# PMC6938408-pone.0226190.s004.xlsx-C17-SATB1 SATB1

Organism: Homo sapiens
Source: Enrichr library Rummagene transcription factors
Set type: gene sets mined from supplementary tables of open-access papers
Resource: https://rummagene.com/

Genes (31):
FSD1, CHKB, TCF4, SEC61B, SSBP3, RPRM, CLIP3, SHANK2, RIPOR1, TLN2, LRRN3, ATOX1, RUSC1, NDUFB8, PIK3R3, CHD5, LZTS3, KCNB1, DENND4B, ATP13A2, VWA8, PTGER3, TSC1, ACVR1B, EVL,
R3HDM2, ATAT1, BBS1, IPO9, RUNX1T1, CLOCK

Study: PMC6938408
